# occupational asthma

Organism: Caenorhabditis elegans
Source: Alliance of Genome Resources disease annotations
Evidence codes: IEA electronic annotation

An environmental induced asthma that is characterized by a variable airflow limitation due to exposure to inhaled irritants in the workplace.

Associated genes (1):
- hmp-1 (Alpha-catenin-like protein hmp-1;Vinculin): implicated via orthology, IEA based on CTNNA3 (Hsa)

Identifier: DOID:0080820
Synonyms: occupational asthmas
Parent terms: is a environmentally induced asthma; is a Occupational Diseases
